# peroxisomal matrix (GO:0005782)

Organism: Homo sapiens
Source: miEAA, GO Annotations indirect mature

microRNAs (516):
hsa-let-7b-5p, hsa-miR-1-3p, hsa-miR-1-5p, hsa-miR-100-5p, hsa-miR-101-3p, hsa-miR-101-5p, hsa-miR-106a-5p, hsa-miR-106b-5p, hsa-miR-10a-5p, hsa-miR-1180-3p, hsa-miR-1182, hsa-miR-1183, hsa-miR-1197, hsa-miR-1208, hsa-miR-1226-3p, hsa-miR-1228-3p, hsa-miR-1234-3p, hsa-miR-1236-3p, hsa-miR-124-3p, hsa-miR-1245a, hsa-miR-1247-3p, hsa-miR-1250-3p, hsa-miR-1260b, hsa-miR-1271-3p, hsa-miR-1273h-5p,
hsa-miR-1277-5p, hsa-miR-1279, hsa-miR-1287-5p, hsa-miR-129-5p, hsa-miR-1291, hsa-miR-1293, hsa-miR-1304-3p, hsa-miR-1306-5p, hsa-miR-130b-5p, hsa-miR-136-3p, hsa-miR-142-3p, hsa-miR-142-5p, hsa-miR-143-5p, hsa-miR-145-5p, hsa-miR-1470, hsa-miR-149-3p, hsa-miR-150-5p, hsa-miR-153-5p, hsa-miR-155-5p, hsa-miR-1587, hsa-miR-15a-5p, hsa-miR-15b-5p, hsa-miR-16-5p, hsa-miR-17-5p, hsa-miR-181a-5p,
hsa-miR-181b-5p, hsa-miR-181c-5p, hsa-miR-181d-5p, hsa-miR-1825, hsa-miR-1827, hsa-miR-186-3p, hsa-miR-186-5p, hsa-miR-18a-3p, hsa-miR-18a-5p, hsa-miR-18b-5p, hsa-miR-1908-5p, hsa-miR-190a-3p, hsa-miR-1910-3p, hsa-miR-1915-3p, hsa-miR-192-3p, hsa-miR-193b-3p, hsa-miR-193b-5p, hsa-miR-194-5p, hsa-miR-195-5p, hsa-miR-196a-5p, hsa-miR-197-3p, hsa-miR-19b-3p, hsa-miR-203a-3p, hsa-miR-203b-3p, hsa-miR-204-5p,
hsa-miR-20a-5p, hsa-miR-20b-5p, hsa-miR-21-5p, hsa-miR-211-5p, hsa-miR-2116-5p, hsa-miR-214-5p, hsa-miR-216a-5p, hsa-miR-216b-5p, hsa-miR-218-5p, hsa-miR-219b-3p, hsa-miR-22-3p, hsa-miR-221-3p, hsa-miR-223-3p, hsa-miR-2276-3p, hsa-miR-23b-3p, hsa-miR-24-3p, hsa-miR-2467-3p, hsa-miR-25-3p, hsa-miR-2682-3p, hsa-miR-26a-5p, hsa-miR-26b-3p, hsa-miR-26b-5p, hsa-miR-29a-3p, hsa-miR-29b-3p, hsa-miR-29c-3p,
hsa-miR-302a-3p, hsa-miR-302b-3p, hsa-miR-302c-3p, hsa-miR-302d-3p, hsa-miR-302e, hsa-miR-302f, hsa-miR-3065-3p, hsa-miR-3065-5p, hsa-miR-30a-3p, hsa-miR-30a-5p, hsa-miR-30b-3p, hsa-miR-30b-5p, hsa-miR-30c-1-3p, hsa-miR-30c-2-3p, hsa-miR-30c-5p, hsa-miR-30d-3p, hsa-miR-30d-5p, hsa-miR-30e-3p, hsa-miR-30e-5p, hsa-miR-3116, hsa-miR-3117-5p, hsa-miR-3122, hsa-miR-3123, hsa-miR-3125, hsa-miR-3127-3p,
hsa-miR-3133, hsa-miR-3135b, hsa-miR-3136-3p, hsa-miR-3144-3p, hsa-miR-3147, hsa-miR-3148, hsa-miR-3151-5p, hsa-miR-3165, hsa-miR-3170, hsa-miR-3171, hsa-miR-3176, hsa-miR-3190-5p, hsa-miR-3192-3p, hsa-miR-3192-5p, hsa-miR-32-3p, hsa-miR-32-5p, hsa-miR-320a-3p, hsa-miR-324-5p, hsa-miR-328-3p, hsa-miR-328-5p, hsa-miR-329-3p, hsa-miR-331-3p, hsa-miR-335-3p, hsa-miR-335-5p, hsa-miR-339-5p,
hsa-miR-33a-3p, hsa-miR-33a-5p, hsa-miR-340-5p, hsa-miR-342-3p, hsa-miR-3529-3p, hsa-miR-3606-5p, hsa-miR-3612, hsa-miR-3613-3p, hsa-miR-3617-5p, hsa-miR-362-3p, hsa-miR-3620-5p, hsa-miR-363-5p, hsa-miR-3646, hsa-miR-365a-3p, hsa-miR-365b-3p, hsa-miR-3662, hsa-miR-3663-5p, hsa-miR-3664-5p, hsa-miR-3672, hsa-miR-3677-5p, hsa-miR-3689a-3p, hsa-miR-3689b-3p, hsa-miR-3689c, hsa-miR-3689d, hsa-miR-3692-5p,
hsa-miR-372-3p, hsa-miR-373-3p, hsa-miR-374a-5p, hsa-miR-376c-3p, hsa-miR-377-3p, hsa-miR-377-5p, hsa-miR-378a-3p, hsa-miR-378a-5p, hsa-miR-379-3p, hsa-miR-383-3p, hsa-miR-3913-5p, hsa-miR-3916, hsa-miR-3919, hsa-miR-3922-3p, hsa-miR-3925-3p, hsa-miR-3926, hsa-miR-3929, hsa-miR-3938, hsa-miR-3941, hsa-miR-3978, hsa-miR-411-3p, hsa-miR-421, hsa-miR-4252, hsa-miR-4261, hsa-miR-4262,
hsa-miR-4263, hsa-miR-4267, hsa-miR-4269, hsa-miR-4284, hsa-miR-4287, hsa-miR-4293, hsa-miR-4307, hsa-miR-4311, hsa-miR-4317, hsa-miR-432-5p, hsa-miR-4421, hsa-miR-4433a-3p, hsa-miR-4435, hsa-miR-4436a, hsa-miR-4437, hsa-miR-4438, hsa-miR-4447, hsa-miR-4454, hsa-miR-4464, hsa-miR-4469, hsa-miR-4470, hsa-miR-4472, hsa-miR-4474-3p, hsa-miR-4478, hsa-miR-4483,
hsa-miR-4492, hsa-miR-4498, hsa-miR-4502, hsa-miR-4503, hsa-miR-450a-1-3p, hsa-miR-4524a-3p, hsa-miR-4524b-3p, hsa-miR-4537, hsa-miR-455-3p, hsa-miR-4635, hsa-miR-4639-3p, hsa-miR-4643, hsa-miR-4645-5p, hsa-miR-4649-3p, hsa-miR-4656, hsa-miR-4665-3p, hsa-miR-4667-3p, hsa-miR-4668-5p, hsa-miR-4672, hsa-miR-4673, hsa-miR-4674, hsa-miR-4675, hsa-miR-4680-5p, hsa-miR-4685-3p, hsa-miR-4685-5p,
hsa-miR-4695-3p, hsa-miR-4695-5p, hsa-miR-4698, hsa-miR-4700-3p, hsa-miR-4703-3p, hsa-miR-4705, hsa-miR-4709-3p, hsa-miR-4713-5p, hsa-miR-4719, hsa-miR-4722-5p, hsa-miR-4728-5p, hsa-miR-4733-5p, hsa-miR-4735-3p, hsa-miR-4741, hsa-miR-4743-3p, hsa-miR-4747-3p, hsa-miR-4747-5p, hsa-miR-4748, hsa-miR-4753-3p, hsa-miR-4755-3p, hsa-miR-4755-5p, hsa-miR-4757-5p, hsa-miR-4762-3p, hsa-miR-4762-5p, hsa-miR-4764-3p,
hsa-miR-4768-3p, hsa-miR-4768-5p, hsa-miR-4772-3p, hsa-miR-4775, hsa-miR-4776-3p, hsa-miR-4778-5p, hsa-miR-4780, hsa-miR-4786-5p, hsa-miR-4787-5p, hsa-miR-4789-3p, hsa-miR-4789-5p, hsa-miR-4804-3p, hsa-miR-484, hsa-miR-485-5p, hsa-miR-490-3p, hsa-miR-491-5p, hsa-miR-492, hsa-miR-494-3p, hsa-miR-499a-3p, hsa-miR-499b-3p, hsa-miR-5000-3p, hsa-miR-5001-3p, hsa-miR-5001-5p, hsa-miR-5004-3p, hsa-miR-5006-3p,
hsa-miR-5007-3p, hsa-miR-5011-5p, hsa-miR-505-5p, hsa-miR-508-5p, hsa-miR-5088-3p, hsa-miR-5088-5p, hsa-miR-511-3p, hsa-miR-515-5p, hsa-miR-5186, hsa-miR-5195-3p, hsa-miR-5196-5p, hsa-miR-519d-3p, hsa-miR-519e-5p, hsa-miR-520a-3p, hsa-miR-520b-3p, hsa-miR-520c-3p, hsa-miR-520d-3p, hsa-miR-520e-3p, hsa-miR-520f-3p, hsa-miR-520g-3p, hsa-miR-520h, hsa-miR-526b-3p, hsa-miR-543, hsa-miR-548a-5p, hsa-miR-548ab,
hsa-miR-548ac, hsa-miR-548ad-5p, hsa-miR-548ae-5p, hsa-miR-548ak, hsa-miR-548am-5p, hsa-miR-548ap-5p, hsa-miR-548aq-5p, hsa-miR-548ar-5p, hsa-miR-548as-3p, hsa-miR-548as-5p, hsa-miR-548au-5p, hsa-miR-548ay-5p, hsa-miR-548b-5p, hsa-miR-548bb-3p, hsa-miR-548bb-5p, hsa-miR-548c-3p, hsa-miR-548c-5p, hsa-miR-548d-3p, hsa-miR-548d-5p, hsa-miR-548h-3p, hsa-miR-548h-5p, hsa-miR-548i, hsa-miR-548j-5p, hsa-miR-548n, hsa-miR-548o-5p,
hsa-miR-548s, hsa-miR-548w, hsa-miR-548y, hsa-miR-548z, hsa-miR-550a-3-5p, hsa-miR-550a-5p, hsa-miR-550b-2-5p, hsa-miR-5580-3p, hsa-miR-559, hsa-miR-5590-3p, hsa-miR-564, hsa-miR-5682, hsa-miR-5683, hsa-miR-5689, hsa-miR-5693, hsa-miR-5699-3p, hsa-miR-5701, hsa-miR-572, hsa-miR-590-3p, hsa-miR-595, hsa-miR-600, hsa-miR-603, hsa-miR-6086, hsa-miR-6124, hsa-miR-6131,
hsa-miR-6134, hsa-miR-615-3p, hsa-miR-619-5p, hsa-miR-622, hsa-miR-623, hsa-miR-627-3p, hsa-miR-629-3p, hsa-miR-636, hsa-miR-641, hsa-miR-6499-3p, hsa-miR-650, hsa-miR-6504-3p, hsa-miR-6511a-5p, hsa-miR-6512-3p, hsa-miR-6513-3p, hsa-miR-6513-5p, hsa-miR-6514-3p, hsa-miR-6516-3p, hsa-miR-6516-5p, hsa-miR-660-3p, hsa-miR-661, hsa-miR-662, hsa-miR-663a, hsa-miR-665, hsa-miR-6715b-5p,
hsa-miR-6720-5p, hsa-miR-6724-5p, hsa-miR-6728-3p, hsa-miR-6736-3p, hsa-miR-6741-3p, hsa-miR-6742-5p, hsa-miR-6744-3p, hsa-miR-6745, hsa-miR-6746-5p, hsa-miR-6748-5p, hsa-miR-6750-3p, hsa-miR-6756-3p, hsa-miR-6756-5p, hsa-miR-6759-3p, hsa-miR-6760-3p, hsa-miR-6764-5p, hsa-miR-6766-5p, hsa-miR-6767-3p, hsa-miR-6768-5p, hsa-miR-6769a-5p, hsa-miR-6769b-5p, hsa-miR-6771-3p, hsa-miR-6771-5p, hsa-miR-6773-5p, hsa-miR-6775-3p,
hsa-miR-6778-3p, hsa-miR-6779-5p, hsa-miR-6780a-5p, hsa-miR-6780b-3p, hsa-miR-6781-3p, hsa-miR-6785-5p, hsa-miR-6787-3p, hsa-miR-6787-5p, hsa-miR-6788-3p, hsa-miR-6788-5p, hsa-miR-6790-3p, hsa-miR-6791-3p, hsa-miR-6792-5p, hsa-miR-6794-3p, hsa-miR-6795-5p, hsa-miR-6796-5p, hsa-miR-6799-5p, hsa-miR-6807-5p, hsa-miR-6808-5p, hsa-miR-6809-3p, hsa-miR-6811-3p, hsa-miR-6817-3p, hsa-miR-6821-3p, hsa-miR-6829-3p, hsa-miR-6829-5p,
hsa-miR-6833-3p, hsa-miR-6836-3p, hsa-miR-6837-5p, hsa-miR-6840-3p, hsa-miR-6845-3p, hsa-miR-6847-3p, hsa-miR-6849-3p, hsa-miR-6851-3p, hsa-miR-6851-5p, hsa-miR-6854-5p, hsa-miR-6855-5p, hsa-miR-6859-5p, hsa-miR-6864-3p, hsa-miR-6867-3p, hsa-miR-6871-3p, hsa-miR-6872-3p, hsa-miR-6873-3p, hsa-miR-6878-3p, hsa-miR-6880-5p, hsa-miR-6883-5p, hsa-miR-6884-5p, hsa-miR-6885-5p, hsa-miR-6887-5p, hsa-miR-6888-3p, hsa-miR-6889-3p,
hsa-miR-6890-3p, hsa-miR-6890-5p, hsa-miR-6893-5p, hsa-miR-7-5p, hsa-miR-7106-5p, hsa-miR-7107-5p, hsa-miR-7109-5p, hsa-miR-7110-3p, hsa-miR-7113-3p, hsa-miR-7113-5p, hsa-miR-7151-3p, hsa-miR-7155-3p, hsa-miR-7158-3p, hsa-miR-7160-5p, hsa-miR-7162-3p, hsa-miR-759, hsa-miR-762, hsa-miR-766-3p, hsa-miR-769-5p, hsa-miR-7847-3p, hsa-miR-7851-3p, hsa-miR-7855-5p, hsa-miR-7977, hsa-miR-8055, hsa-miR-8069,
hsa-miR-8070, hsa-miR-8079, hsa-miR-8485, hsa-miR-877-3p, hsa-miR-887-5p, hsa-miR-891a-3p, hsa-miR-9-5p, hsa-miR-92a-3p, hsa-miR-92b-3p, hsa-miR-92b-5p, hsa-miR-93-3p, hsa-miR-93-5p, hsa-miR-940, hsa-miR-942-3p, hsa-miR-942-5p, hsa-miR-98-5p
